Set: PMC11185840__F3
Species: Homo sapiens
Database: Harmonizome dataset PFOCR Pathway Figure Associations 2024
Description: Activation of the complement system and its functions (Pathway Figure Optical Character Recognition, )
Study: PMC11185840
Link: https://pfocr.wikipathways.org/figures/PMC11185840__F3.html
Set type: pathway
Association: protein-pathway associations extracted from figures in published literature
Measurement: association by literature curation

Genes (12):
CTSL, C2, C5, ATG16L1, C6, C3, C9, CTSD, MTOR, NLRP3, CD46, C7
